Organism: Xenopus tropicalis
Source: Alliance of Genome Resources disease annotations
Evidence codes: IEA electronic annotation

Associated genes (1):
- abca4 (ATP binding cassette subfamily A member 4): implicated via orthology, IEA based on ABCA4 (Hsa), Abca4 (Mmu)

Disease: cone-rod dystrophy 3
A cone-rod dystrophy that has material basis in homozygous or compound heterozygous mutation in the ABCA4 gene on chromosome 1p22.
Identifier: DOID:0111013
Synonyms: CORD3
Parent terms: is a cone-rod dystrophy
